# Streptozotocin (STZ)

Organism: Mus musculus
Source: miEAA, SM2miR mature

microRNAs (2):
- mmu-miR-122-5p
- mmu-miR-34a-5p
